Gene list: SIHA
Species: Homo sapiens
Database: Enrichr library ARCHS4 Cell-lines
Set type: genes most highly and specifically expressed in a cell line or tissue across uniformly processed public RNA-seq samples
Resource: http://amp.pharm.mssm.edu/archs4

Genes (2394):
A3GALT2, A4GALT, AANAT, ABCA10, ABCA17P, ABCA5, ABCC3, ABCD1, ABCD1P5, ABCG4, ABHD15, ABHD16B, ABHD17AP1, ABHD4, ABLIM2, ACD, ACER1, ACKR3, ACOT1, ACOT4, ACOT6, ACSL5, ACTBL2, ACTBP1, ACTBP11,
ACTBP12, ACTBP2, ACTBP7, ACTBP9, ACTC1, ACTG1, ACTG1P15, ACTG1P19, ACTG1P23, ACTG1P24, ACTL10, ACTL6B, ACTN1, ACTN4, ACTN4P1, ACTN4P2, ACTR3P2, ACTRT3, ADA, ADAM12, ADAM21P1, ADAMTS13, ADAMTS15, ADAMTS7, ADAMTS7P1,
ADARB1, ADARB2, ADAT3, ADCK5, ADGRG3, ADH5P2, ADORA1, ADPGK, ADSS1, AGBL2, AGFG2, AGRP, AHCYP4, AIPL1, AJUBA, AK1, AK3P3, AK4P3, AK8, AKAP8P1, AKR1B1P1, AKR1B1P2, AKR1B1P4, AKR1B1P7, AKR1C3,
AKR1C6P, AKR1E2, ALDH1A3, ALDH3A1, ALDH3B1, ALG1L12P, ALG1L14P, ALPG, ALPI, ALPP, ALS2CL, ALX4, AMDHD1, AMFR, AMIGO2, AMIGO3, ANHX, ANKFN1, ANKRD20A10P, ANKRD20A18P, ANO2, ANP32AP1, ANP32BP1, ANTXR1, ANTXRL,
ANXA2P1, ANXA2P2, ANXA2P3, ANXA3, ANXA8, ANXA8L1, AOX1, AOX3P, AP2A1, AP3S1, APBB1IP, APLP1, APOBEC3H, APP, AQP5, ARC, AREG, ARHGAP20, ARHGAP23, ARHGAP42, ARHGAP45, ARHGEF33, ARHGEF34P, ARHGEF35, ARHGEF5,
ARID3C, ARL14EPL, ARL2BP, ARL4D, ARL5C, ARL6IP1, ARMCX7P, ARPC5, ARPIN, ARRDC5, ARSA, ARSI, ASB17, ASB9P1, ASS1, ASS1P1, ASS1P4, ASS1P5, ASS1P6, ASS1P7, ASZ1, ATF5, ATL1, ATL3, ATMIN,
ATOH7, ATOH8, ATP1A2, ATP1B1, ATP1B3, ATP5F1B, ATP5F1BP1, ATP5F1E, ATP5MC1P4, ATP5MC2P1, ATP5MGP2, ATP6AP2, ATP6V0CP1, ATP6V0D1, ATP6V1B1, ATP6V1E1, ATP8B4, ATPSCKMT, ATXN10, AVPI1, AXDND1, B2M, B3GALNT1, B3GNT9, B4GALT1,
BAG1, BANF1P1, BANF1P3, BASP1, BBS2, BCAR1P1, BCAR1P2, BCAS4, BCL2L10, BCL3, BCL9P1, BDKRB1, BDKRB2, BDNF, BEGAIN, BHLHA9, BICRA, BIN1, BMP2, BMP5, BMP6, BMP7, BMPER, BMPR1AP1, BMS1P16,
BNC1, BOLA1, BPIFA1, BPIFA3, BRICD5, BRSK2, BSCL2, BSG, BSND, BST2, BTC, BTF3P11, BTF3P12, BTG3, BZW1, BZW1P1, C1DP1, C1DP5, C1GALT1C1, C1QL1, C1QTNF1, C1QTNF2, C1R, C1S, C2CD4C,
C2CD4D, C3, CA15P2, CABYR, CACNA1C, CACNA1G, CACNA2D1, CACNA2D3, CACNB1, CACYBPP1, CADM3, CALM2P1, CAMK1D, CAMK2N2, CAPG, CAPN6, CAPSL, CARD16, CASP1, CASP4, CASTOR1, CATSPERQ, CAV1, CAVIN1, CAVIN3,
CBFA2T2, CBFB, CBR1, CBR3, CBX1P3, CBX3P4, CBY3, CCDC102A, CCDC177, CCDC184, CCDC188, CCDC3, CCDC42, CCDC73, CCDC87, CCER2, CCK, CCL28, CCL3L3, CCL3P1, CCN1, CCNB3, CCND3P1, CCNO, CCR1,
CCR2, CCR3, CCT4P1, CCT5, CCT5P1, CCT6B, CCT7P1, CCT8L2, CD109, CD14, CD151, CD163L1, CD177P1, CD24, CD247, CD24P2, CD300LB, CD320, CD3E, CD40, CD59, CD7, CD70, CD8A, CDA,
CDC42EP2, CDH13, CDH26, CDK10, CDK14, CDK2AP1, CDK5R2, CDK5RAP1, CDKN2A, CDKN2B, CEACAM20, CEACAMP10, CEBPD, CEBPE, CELSR3, CEMP1, CENATAC, CENPM, CENPN, CENPT, CENPUP1, CEP295NL, CEP72, CEP89, CERS5,
CES1P2, CES4A, CETN4P, CFAP184, CFAP20, CFAP263, CFAP36, CFAP77, CFL1P6, CFTR, CGAS, CGB1, CGB2, CGB3, CGB7, CGREF1, CHAC2, CHADL, CHCHD2P3, CHKB-CPT1B, CHMP1A, CHMP4B, CHMP5, CHN1, CHRNA10,
CHRNA5, CHRNE, CHST3, CIAO2B, CIAPIN1, CIB1, CICP17, CICP23, CICP26, CIDEB, CIMAP1B, CKLF, CLCF1, CLDN23, CLEC11A, CLEC18A, CLEC18C, CLIC3, CLIP1, CLIP4, CLK2P1, CLPTM1L, CLTB, CMAHP, CMC2,
CMPK2, CMTM2, CNFN, CNGA2, CNGA4, CNN2P1, CNN2P6, CNN2P9, CNOT6LP1, CNRIP1, COBLL1, COG4, COL12A1, COL4A5, COL5A1, COL5A3, COL7A1, COMMD4, COMMD5, COPB2, COPZ2, COQ6, COQ9, CORO7-PAM16, COTL1,
COX4I1, COX4I1P1, COX4I1P2, COX5A, COX6A1P2, COX6A1P3, COX6A2, COX7B, COX8C, COXFA4, CPA2, CPA4, CPA5, CPE, CPLX3, CPM, CPNE1, CPNE6, CPS1, CPSF1P1, CPVL, CRACDL, CRELD2, CRIPTOP6, CRISPLD2,
CROCCP4, CRTAC1, CRTC3, CRYBA2, CRYBB3, CRYGN, CRYGS, CSH2, CSTA, CSTL1, CTAGE15, CTAGE4, CTAGE8, CTBP2P8, CTNNA1, CTSA, CTSF, CTSH, CTSLP4, CTSV, CTSZ, CTU2, CTXN3, CUL1P1, CXADRP1,
CXCR5, CYB5B, CYB5D2, CYBA, CYBRD1, CYCSP10, CYCSP29, CYP11A1, CYP1B1, CYP24A1, CYP26A1, CYP26C1, CYP27C1, CYP2A7, CYP2D7, CYP39A1, CYP4F24P, CYS1, DACT1, DAP, DBR1, DCAF12L1, DCLK2, DDIT4, DDX11L16,
DDX11L5, DDX19A, DDX19B, DDX27, DDX28, DDX3P1, DDX3X, DEF8, DEFB1, DEFB109D, DENND10P1, DENND2D, DEPDC7, DGAT2L6, DHFRP1, DHRS11, DHRS7C, DHX9P1, DIO2, DIO3, DISP3, DKK1, DLL3, DLX1, DLX3,
DMPK, DMRTA2, DNAAF11, DNAH2, DNAI7, DNAJA1P2, DNAJA4, DNAJB1P1, DNAJC19P9, DNAJC21, DNAJC25-GNG10, DND1, DNM1, DNM1P28, DNM1P32, DNMT3L, DOCK11P1, DOK7, DOLK, DONSON, DPM1, DPPA5P4, DPRXP2, DPYD, DPYSL4,
DQX1, DRAM1, DRC4, DRD4, DSEL, DSTN, DTWD1, DTX4, DUS2, DUSP15, DUX4L16, DUX4L9, DUXAP1, DYNC1LI2, DYNC2I2, DYNLL1, DYNLL1P3, DYNLL1P7, DYNLRB2, DYNLT1, DYNLT2B, DYSF, DZIP1, DZIP1L, E2F4,
EBF1, ECH1, ECI1, ECM1P1, EDC4, EDDM3B, EDNRB, EEF1A1, EEF1A1P15, EEF1A1P26, EEF1A1P28, EEF1A1P42, EEF1DP1, EFCAB8, EFEMP1, EFNA1, EFS, EGLN2, EHD2, EID2, EID2B, EID3, EIF1AXP1, EIF1P4, EIF2S2,
EIF2S2P3, EIF4A1P4, EIF4A1P6, EIF4A1P7, EIF4A1P8, EIF4A1P9, EIF4A2P2, EIF4HP2, ELFN2, ELL2, ELOA3DP, ELOCP21, ELOVL3, ELOVL4, EMC10, EMC7, EMC8, EMP1, EN1, EN2, ENDOG, ENG, ENKD1, ENO4, ENPP7P1,
ENSAP2, EOGT, EPHX1, EPHX3, EPHX4, EPS8L2, ERAS, EREG, ERG, ERG28, ERHP1, ERICH2, ERICH6, ERVFRD-3, ESRP2, ESYT3, ETFA, ETNPPL, ETV2, EVA1C, EVPL, EVPLL, EVX1, EVX2, EXOC3L1,
EXOSC6, EXT2, EXTL2P1, EZR, F13A1, F8A3, FADS3, FAHD1, FAM106A, FAM106C, FAM156B, FAM167B, FAM201B, FAM20C, FAM219B, FAM234A, FAM25G, FAM43B, FAM47C, FAM50B, FAM53A, FAM86B2, FAM86HP, FAM90A24, FAM90A25P,
FAM90A2P, FAM91A3P, FANCD2P2, FANCL, FAP, FARSBP1, FASTKD3, FAUP1, FBLL1, FBLN1, FBLN5, FBP2, FBXL6, FBXL8, FBXL9P, FBXO2, FBXO27, FBXO4, FBXO44, FCF1P1, FCGR1A, FCGR1BP, FCMR, FCSK, FEM1AP2,
FERMT2, FFAR3, FGD5P1, FGF10, FGF8, FGFBP1, FHOD1, FKBP3, FKBP6, FLYWCH2, FMNL1, FMO4, FN3KRP, FNDC1, FNDC8, FNTAP1, FOXC2, FOXD3, FOXD4, FOXD4L1, FOXD4L3, FOXE1, FOXF1, FOXF2, FOXI1,
FOXL2, FOXL2NB, FOXP3, FOXRED2, FOXS1, FPGS, FRMD8P1, FRMPD2B, FSCN1P1, FSIP1, FSTL1, FSTL3, FTCDNL1, FTH1, FTH1P10, FTH1P11, FTH1P12, FTH1P15, FTH1P20, FTH1P22, FTH1P23, FTH1P3, FTH1P4, FTH1P5, FTH1P8,
FTL, FTLP1, FTLP2, FZD10, FZD9, G0S2, G6PC2, GABARAPL1, GABARAPL2, GABRE, GABRQ, GAD1, GALNS, GALNT9, GALP, GALR2, GALR3, GAPDHP20, GAPDHP39, GAPDHP40, GAPDHP44, GAPDHP59, GAPDHP64, GAPDHP65, GAPDHP66,
GAPDHP67, GAPDHP69, GAPDHP73, GAS1, GAS2L1, GATA5, GATM, GBP1, GBP3, GBX2, GCK, GCNT2P1, GCSHP3, GCSHP5, GDF9, GFOD2, GFPT2, GGTA1P, GGTLC3, GHRH, GINM1, GINS2, GINS3, GJA5, GJB3,
GJB7, GJD3, GLI4, GLIS2, GLP2R, GLT8D2, GNA14, GNA15, GNAI2P1, GNAO1, GNAS, GNAT3, GNG10, GNPTG, GNRH2, GOLGA2P3Y, GOLGA2P4, GOLGA6C, GOLGA6D, GOLGA8DP, GOLGA8IP, GOLGA8VP, GOT2, GOT2P3, GP1BB,
GP5, GPAA1, GPC1, GPHA2, GPR142, GPR148, GPR150, GPR156, GPR17, GPR176, GPR27, GPR62, GPR87, GPRC5A, GPRC5D, GPRIN2, GPS2P1, GPX1, GPX1P1, GPX1P2, GPX7, GRB7, GRIK2, GRIP1, GRN,
GSC2, GSDMD, GSPT1, GSTK1, GSTT2, GSTT2B, GTF2IRD1P1, GTF2IRD2P1, GUCY1A2, GUCY1B2, GUSBP5, H1-0, H2AC10P, H2AJ, H2AZP4, H2BC19P, H3C8, H3P12, H3P36, H3P38, H3P44, HACD1, HACD2, HADHAP1, HADHB,
HAGH, HAS1, HAS2, HAUS1P1, HAUS6P2, HBM, HCG4, HCG4P11, HCG4P5, HCN4, HCRTR2, HCST, HDAC1P2, HEATR5A, HEATR9, HEG1, HENMT1, HERC2P7, HERC4, HESX1, HEXA, HGF, HGH1, HGSNAT, HHIPL1,
HIBADH, HIF1A, HIGD1AP1, HIGD1AP14, HIGD1AP18, HINT1, HLA-DQB2, HM13, HMGB1P1, HMGB1P15, HMGB3P22, HMGN1P28, HMGN1P35, HMGN1P6, HMGN2, HMGN2P41, HMGN2P6, HMOX1, HMX3, HNRNPA1P32, HNRNPA1P33, HNRNPA1P62, HNRNPA3P1, HNRNPA3P13, HNRNPA3P14,
HNRNPA3P2, HNRNPA3P5, HNRNPCL2, HNRNPCP1, HNRNPCP2, HNRNPCP3, HNRNPCP7, HNRNPDLP2, HNRNPKP2, HNRNPKP3, HNRNPLP1, HNRNPLP2, HOMER2P2, HORMAD1, HOXA11, HOXA7, HOXA9, HOXC12, HOXC13, HOXD10, HOXD11, HOXD13, HOXD3, HOXD4, HOXD8,
HOXD9, HPDL, HPSE, HR, HS3ST4, HSBP1, HSD17B10, HSD17B12, HSF2BP, HSF4, HSP90AB6P, HSP90B3P, HSPA8P1, HSPA8P16, HSPA8P19, HSPA8P20, HSPA8P4, HSPA8P6, HSPA8P7, HSPD1P3, HSPD1P5, HSPE1P9, HSPG2, HTRA1, HTRA3,
HUNK, HYAL3, HYDIN, HYI, HYLS1, ICOSLG, ID1, ID3, IDH3A, IDNK, IER5L, IFI16, IFI27L1, IFI30, IFI44L, IFI6, IFIT6P, IFITM3, IFNE, IFNL4, IFNWP19, IFT25, IFT43, IFT52, IGF1,
IGFBP3, IGFBP4, IGFBP5, IGFBP6, IGFBP7, IGFBPL1, IGFL1P1, IGSF10, IGSF23, IHH, IKBKGP1, IL10RB, IL13RA2, IL18, IL19, IL1RAPL2, IL20, IL20RA, IL20RB, IL22RA1, IL25, IL31, IL36R, IL37, IL3RA,
IL6, IL9RP3, ILF2P1, IMMP1LP1, IMPA2, IMPDH1P11, IMPDH1P6, INA, INAFM1, INHA, INO80B-WBP1, INPP5F, IP6K2, IQCJ-SCHIP1, IQGAP1, IRAK3, IRF3, IRF5, IRX2, IRX6, ISCA1P1, ISCA1P2, ISG15, ISL2, ISM2,
ITGAD, ITGAE, ITGB1BP2, ITGB8, ITIH4, ITIH6, ITM2B, JDP2, JPH2, JPH3, JPT1, JSRP1, KANK2, KANK4, KARS1, KARS1P1, KCNE2, KCNE5, KCNG1, KCNG3, KCNH1, KCNH4, KCNH5, KCNK15, KCNK2,
KCNN4, KCNQ3, KCNS1, KCTD17, KIF1C, KIF23, KIF26A, KIF3B, KIF7, KIFC3, KIRREL1, KLF5, KLF8, KLF9, KLHDC4, KLHDC7B, KLHL25, KLHL34, KLHL35, KLHL7, KLK14, KLRG2, KRT16, KRT16P3, KRT16P5,
KRT16P6, KRT17, KRT17P1, KRT17P2, KRT17P3, KRT17P4, KRT17P6, KRT18P11, KRT18P18, KRT18P19, KRT18P23, KRT18P25, KRT18P29, KRT18P37, KRT18P44, KRT18P46, KRT18P5, KRT18P50, KRT18P52, KRT18P59, KRT18P62, KRT18P67, KRT19P4, KRT25, KRT3,
KRT4, KRT7, KRT74, KRT8, KRT82, KRT83, KRT86, KRT87P, KRT8P10, KRT8P11, KRT8P14, KRT8P18, KRT8P22, KRT8P23, KRT8P24, KRT8P34, KRT8P35, KRT8P36, KRT8P37, KRT8P42, KRT8P43, KRT8P45, KRT8P47, KRT8P48, KRT8P5,
KRT8P7, KRT8P8, KRT8P9, KRT9, KRTAP10-2, KRTAP21-2, KRTAP5-6, KYAT1, KYNU, L1CAM, LAG3, LAMA5, LAMB2, LAMB3, LAMC3, LAP3P1, LAPTM4A, LARP6, LCAT, LCN9, LDAF1, LDC1P, LDHAL6B, LDHC, LDLRAD2,
LENG9, LGALS3, LGALS9B, LGALS9C, LGMN, LGSN, LHB, LHX2, LHX3, LHX5, LHX9, LIMCH1, LIME1, LIMS2, LINC00933, LIPI, LITAF, LMF2, LMO1, LMO4, LOXL2, LPCAT2BP, LPCAT3, LRFN4, LRGUK,
LRP11, LRPAP1, LRRC14, LRRC61, LRRC71, LRRC74A, LRRN2, LSMEM1, LSMEM2, LTV1P1, LY6D, LY6E, LY6K, LY75, LY75-CD302, LYARP1, LYPD6, LYSMD2, MAGEB6, MAJIN, MANEAL, MAOB, MAP1LC3A, MAP1LC3B, MAP2,
MAP6, MAP7D2, MAPK4, MAPK8IP2, MAPRE1, MARCKSL1P1, MARK2P4, MARK2P6, MATN3, MATN4, MBLAC1, MBTPS1, MC1R, MCAM, MCCC1, MCM4, MCM5, MCRIP2P1, MCUB, MDFIC, MED10, MED28P7, MEF2B, MEGF6, MEIG1,
MEIOB, MEIOC, MEIS3, MEP1B, MESP1, MESTP1, METRNL, MFF, MFSD12, MGAT5B, MGLL, MGMT, MGST1, MGST3, MID2, MILR1, MIR1915HG, MISP, MKI67P1, MKRN5P, MKRN9P, MKX, MLF2, MLYCD, MMP14,
MMP23B, MMP28, MNS1, MOCOS, MORF4L1, MORF4L1P1, MPRIP, MPRIPP1, MRAS, MRC2, MROH1, MROH2A, MRPL36, MRPL37P1, MRPL40P1, MRPS11, MRPS21P3, MRPS6, MRRFP1, MRTFA, MS4A4E, MSLN, MSLNL, MSRB3, MST1R,
MT1F, MT1P1, MT1X, MT2A, MTATP6P13, MTCO1P53, MTCO2P11, MTCO2P2, MTCO3P15, MTCO3P22, MTHFD1, MTHFD2P6, MTHFS, MTMR9LP, MTND2P20, MTND2P21, MTND2P5, MTND3P10, MTND4P24, MTND5P12, MTND5P16, MTND6P22, MTND6P3, MTNR1B, MTRF1LP1,
MTSS2, MTUS2, MUC6, MVD, MXRA5, MYL12B, MYL12BP3, MYL6, MYL6BP1, MYL6P3, MYL6P5, MYLK, MYLK2, MYO1E, MYOCD, MYOF, MYPN, MYZAP, MZT1P2, NACAP2, NAE1, NAGS, NANOS3, NAPA, NBDY,
NCCRP1, NCEH1, NDUFA3P4, NDUFA6, NDUFA8, NDUFA9P1, NDUFB1, NDUFB4P11, NDUFB4P3, NDUFB8P2, NDUFB9P2, NDUFS5P3, NDUFS6, NDUFS6P1, NECAB3, NEFH, NEFHP1, NEFL, NEK7, NENF, NEO1, NETO2, NEURL1, NEXMIF, NF1P2,
NFAT5, NFATC3, NFE2L2, NFE2L3P1, NFIC, NFKBID, NFYB, NHLH2, NHLRC1, NHS, NIBAN2, NINJ1, NINJ2, NIP7, NIPSNAP3B, NKPD1, NKX1-2, NKX2-5, NKX2-8, NKX6-2, NLRC5, NLRP11, NLRP13, NME2P1, NME3,
NNMT, NOB1, NOG, NOL3, NOS2P2, NOS2P3, NOTUM, NPAS4, NPBWR1, NPEPL1, NPIPB15, NPM1P36, NPM1P4, NPM1P45, NPM1P51, NPPC, NPR1, NPTN, NPTX1, NPW, NPY4R, NPY4R2, NQO1, NR2E3, NR4A3,
NRBF2P5, NRBP2, NRG1, NRIP3, NRN1L, NSUN2, NSUN7, NT5CP1, NTF4, NUBP2, NUCLEOLINP2, NUDT11, NUDT16L1, NUP210P3, NUP85, NUP93, NUPR2, NUS1P1, NUTF2, NUTF2P3, NUTF2P6, NUTM2G, NXF5, NXPH2, NYAP1,
OAS2, ODAD3, OFD1P17, OLFM1, OLFML1, OLFML2B, OLR1, OR10A3, OR12D2, OR13D1, OR1B1, OR1J4, OR1K1, OR2A1, OR2A7, OR2A9P, OR2B4P, OR2B6, OR2P1P, OR2W2P, OR4C4P, OR5BJ1P, OR6V1, OR7E126P, OR7E128P,
OR9A4, OSBP2, OSCAR, OSCP1, OSMR, OTOL1, OTUD1, OTUD7A, OXCT1, OXCT2, OXCT2P1, OXT, P2RX5, P2RX6, P3H2, P4HTM, PADI1, PAICSP3, PAIP1, PALM2AKAP2, PAOX, PAPSS2, PARD6A, PARP10, PARP4P2,
PARVA, PAX2, PAX8, PBX4, PC, PCDHB10, PCDHB14, PCDHB7, PCDHGA9, PCP2, PCSK1, PCSK1N, PCSK9, PCYOX1, PDCD6, PDCL3P4, PDE1A, PDE7B, PDF, PDHA1P1, PDLIM4, PDRG1, PDXK, PDZD2, PEBP1,
PEDS1-UBE2V1, PERM1, PEX11A, PEX11G, PEX19, PFN1, PFN1P1, PFN1P3, PFN1P9, PFN4, PGAM1P11, PGAM1P5, PGAM4P1, PGBD3, PHACTR1, PHB1P18, PHB1P9, PHETA2, PHLDB1, PHYH, PHYHIP, PI16, PI3, PID1, PIEZO1,
PIGT, PIK3C2B, PIMREG, PIN1P1, PINK1, PITX1, PJVK, PKM, PKMP1, PKMP2, PKMP4, PKMP5, PKP1, PKP3, PLA2G15, PLA2R1, PLAC9, PLAGL1, PLAUR, PLBD1, PLEC, PLEKHG4, PLEKHG4B, PLEKHN1, PLGLB2,
PLIN1, PLK2, PLOD2, PLS3, PML, PMM1, PMS2P6, PNMA3, PNMA6B, PNP, PNPLA2, PODNL1, POFUT1, POGLUT3, POLE4, POLR2C, POLR2L, POLRMTP1, POP5, PORCN, PPAN-P2RY11, PPIA, PPIAL4C, PPIAL4E, PPIAP13,
PPIAP14, PPIAP19, PPIAP27, PPIAP28, PPIAP29, PPIAP31, PPIAP33, PPIAP6, PPIAP9, PPIC, PPIL1P1, PPL, PPP1R13L, PPP1R14BP2, PPP1R14BP3, PPP1R2P2, PPP1R36, PPT2-EGFL8, PRAMEF19, PRB2, PRC1, PRCP, PRDM13, PRDX2P2, PRDX3P2,
PRELID3BP5, PRG4, PRIMA1, PRL, PRMT7, PROC, PRPF38AP1, PRR13P3, PRR18, PRR34, PRR5L, PRRT4, PRRX2, PRSS21, PRSS36, PRSS42P, PRSS45P, PRSS46P, PRSS50, PRUNE1P1, PSCA, PSG7, PSKH1, PSMA4, PSMA6P4,
PSMA7, PSMC1P12, PSMD10, PSMD9, PSME3IP1, PSORS1C1, PSORS1C2, PSPC1P1, PSPHP1, PTCHD3P3, PTGER4P2, PTGES, PTMAP4, PTP4A1, PTPA, PTPN20, PTPN20CP, PTPN9, PTPRQ, PTX4, PUF60, PYHIN1, PYURF, PYY2, PZP,
PZP2P, QPCT, R3HDM2P2, RAB32, RAB34, RAB44, RAB4B, RAB5CP1, RAC1P5, RAD23BP3, RAD9B, RAET1E, RAET1G, RALYL, RAMP2, RANBP10, RANP6, RAP2CP1, RARG, RARRES1, RASA4DP, RASIP1, RASL10A, RASSF1, RASSF7,
RBKS, RBMS1P1, RBP7, RBPJL, RBPMS2, RBX1, RCN2, REEP5, REM2, RERG, RFPL1, RFPL2, RFPL3S, RFX8, RGPD1, RGPD2, RGPD4, RGS11, RHBDD2, RHOD, RHOV, RHOXF1, RIBC2, RIMBP3, RIMBP3B,
RIMS4, RIPOR1, RIPPLY2, RMDN2, RNASE10, RNF112, RNF166, RNF207, RNF212, ROCK1P1, ROM1, ROMO1, ROPN1L, ROS1, RPA1, RPEP6, RPL10AP6, RPL12P14, RPL12P17, RPL12P36, RPL12P4, RPL12P41, RPL13, RPL13P, RPL13P12,
RPL13P2, RPL13P6, RPL14P3, RPL14P5, RPL15P2, RPL17P2, RPL17P51, RPL19P21, RPL21P119, RPL21P120, RPL21P131, RPL21P134, RPL22P22, RPL23AP1, RPL23AP28, RPL23AP6, RPL23AP68, RPL23AP80, RPL23P10, RPL23P2, RPL24P2, RPL24P8, RPL26P31, RPL29P11, RPL29P3,
RPL31P28, RPL31P35, RPL31P63, RPL32P34, RPL35AP35, RPL35P1, RPL35P2, RPL35P3, RPL35P5, RPL35P9, RPL36AP6, RPL36P16, RPL36P4, RPL37P23, RPL39, RPL3P5, RPL4P2, RPL5P35, RPL6P12, RPL6P2, RPL6P27, RPL7AP31, RPL7AP34, RPL7P10, RPL7P19,
RPL7P24, RPL8P2, RPL9P29, RPL9P30, RPL9P31, RPL9P7, RPLP1P6, RPP25, RPS10P14, RPS12P28, RPS15AP10, RPS15AP6, RPS17P2, RPS19BP1, RPS20P24, RPS20P35, RPS21P1, RPS21P4, RPS23P6, RPS26P35, RPS26P6, RPS27L, RPS27P14, RPS2P1, RPS2P24,
RPS2P4, RPS2P41, RPS2P44, RPS2P45, RPS2P48, RPS2P5, RPS2P52, RPS2P55, RPS2P6, RPS2P7, RPS3AP25, RPS3AP42, RPS3AP50, RPS3AP6, RPS4XP1, RPS4XP4, RPS4XP7, RPS4XP8, RPS4XP9, RPS6P20, RPS6P7, RPS7P12, RPSAP12, RPSAP18, RPSAP22,
RPSAP31, RPSAP43, RPSAP45, RPSAP46, RPSAP47, RPSAP5, RPSAP50, RPSAP51, RPSAP53, RPSAP54, RPSAP55, RPSAP59, RPSAP66, RPSAP7, RPSAP8, RPSAP9, RSPH1, RSPO3, RTL8B, RTN1, RTN3, RTN4R, RTP3, RUNX3, RWDD2B,
RYKP1, RYR1, S100A13, S100A16, S100A6, S100B, S100P, S1PR3, S1PR5, SAA1, SACK1D, SACK1H, SALL4, SAMD11, SAMD5, SAMM50, SARM1, SAV1, SAXO2, SCAMP5, SCARB1, SCN10A, SCX, SDCBPP3, SDF2,
SDHA, SDHCP3, SDHCP4, SDHDP6, SDR16C5, SDSL, SEC11A, SEC11B, SEC14L4, SEC14L6, SECTM1, SEL1L2, SELENOM, SELENOO, SELENOS, SELENOW, SEMA3C, SEPHS2P1, SEPTIN12, SEPTIN3, SERBP1P5, SERF1B, SERF2, SERPINB5, SERPINB8,
SERPINE2, SERPINE3, SERTAD1, SETP14, SETP17, SETP21, SETP3, SF3B3, SFN, SFRP1, SFTPD, SGK1, SH3GL1P2, SH3GL2, SHBG, SHE, SHISAL1, SHMT1, SIK1, SIRPAP1, SIVA1, SIX2, SIX5, SKAP1, SKIC8,
SKINT1L, SKP1, SKP2, SLAMF8, SLC10A4, SLC12A3, SLC12A4, SLC15A3, SLC16A3, SLC16A5, SLC16A8, SLC18A2, SLC22A12, SLC22A15, SLC22A17, SLC22A20P, SLC22A4, SLC22A5, SLC25A17, SLC25A27, SLC25A29, SLC25A5P1, SLC25A5P5, SLC25A6P4, SLC2A6,
SLC35D3, SLC35G2, SLC35G3, SLC38A7, SLC3A2, SLC44A3-AS1, SLC46A1, SLC52A1, SLC52A2, SLC52A3, SLC5A12, SLC5A4, SLC6A11, SLC6A17, SLC6A6P1, SLC7A10, SLC7A5, SLC7A6, SLC7A6OS, SLC8A2, SLC8A3, SLC9A3, SLC9A5, SLC9A7P1, SLC9A9,
SLCO3A1, SLCO6A1, SLPI, SLX9, SLX9P1, SMARCE1P6, SMC1B, SMIM2, SMKR1, SMOC1, SMOX, SNAI1, SNAPC1, SNPH, SNRNP25, SNRPCP6, SNRPD2P2, SNRPEP4, SNRPEP9, SNRPFP4, SNRPGP18, SNRPGP4, SNTA1, SNTB2, SNX18P7,
SNX19P3, SNX21, SNX25P1, SOD1, SOD1P1, SORCS2, SOWAHD, SOX10, SP5, SPACA5, SPACA6, SPATA25, SPATA3, SPATA31A1, SPATA33, SPDYE12, SPDYE19P, SPDYE21, SPECC1, SPG7, SPINK13, SPINK2, SPINK4, SPINK5, SPINK6,
SPINT2, SPIRE2, SPO11, SPOCK1, SPTAN1, SPTBN5, SPTSSA, SRD5A1, SRD5A3P1, SRI, SRP14, SRP68P2, SRP68P3, SRP72P1, SRR, SRSF9P1, SSH3, SSPN, SSR4P1, SSX13P, ST13P13, ST13P15, ST13P2, ST13P3, ST13P4,
ST13P5, ST13P6, ST20, ST6GALNAC2, STAC, STAC2, STARD6, STC1, STEAP4, STIMATE-MUSTN1, STPG2, STX11, STXBP1, SUB1, SUB1P2, SUDS3P1, SULT4A1, SUMO2P16, SUMO2P20, SURF1, SUSD2, SVEP1, SYCE2, SYCP2, SYDE1,
SYN2, SYNC, SYNM, SYNPO, SYT12, SYT3, TACSTD2, TAF1C, TAF7L, TAF9BP2, TANGO6, TAPBPL, TAX1BP3, TBC1D17, TBC1D29P, TBC1D3B, TBC1D3C, TBC1D3D, TBC1D3JP, TBC1D3K, TBC1D3P2, TBC1D3P5, TBR1, TBX15, TBX21,
TCAM1P, TCAP, TCEA3, TCEAL1, TCEAL6, TCF25, TCN1, TCP11L1, TDRD10, TECRP1, TECRP2, TEF, TENT5B, TERF1P3, TERF1P4, TERF2, TERF2IP, TERT, TEX13D, TEX21P, TFAP2A, TFAP2C, TFAP2E, TGFB1I1, TGFB2,
TGFBR3L, TGM2, TGM3, TGM7, THAP10, THAP11, THAP12P2, THBS1, THEM5, THEM6, THNSL2, TICAM2, TIMM17BP1, TIMM8AP1, TIMP1, TIMP2, TIMP3, TIMP4, TINCR, TK2, TLE3, TLK2P1, TLL1, TLX1, TLX2,
TM4SF20, TMED11P, TMED3, TMEM132E, TMEM151A, TMEM171, TMEM191B, TMEM200B, TMEM202, TMEM208, TMEM237, TMEM238, TMEM240, TMEM253, TMEM267, TMEM52B, TMEM59, TMEM59L, TMEM89, TMIE, TMPRSS3, TMPRSS6, TMSB15A, TMSB4X, TMT1B,
TNC, TNFAIP2, TNFAIP6, TNFRSF12A, TNFSF10, TNFSF12, TNFSF12-TNFSF13, TNFSF9, TNK1, TNNC2, TNPO1P3, TNS4, TOB2, TOMM20P2, TOMM20P4, TOR1A, TOR4A, TOX4P1, TP53I13, TPBGL, TPD52L1, TPD52L2, TPI1P1, TPM2, TPM4P1,
TPRA1, TPRX2, TPT1P12, TPTE2P5, TRABD2A, TRADD, TRAPPC2L, TRAPPC5, TRARG1, TREH, TREHP1, TREM2, TREML1, TREML4, TREX1, TRGVB, TRIAP1, TRIM26BP, TRIM29, TRIM43CP, TRIM46, TRIM60P18, TRIM64EP, TRIM74, TRIM75,
TRIP13, TRPC1, TRPV1, TSEN34, TSHZ2, TSNAXIP1, TSPAN8, TSPO, TSSK1B, TSSK5P, TTC12, TTC23L, TTC39DP, TTC3P1, TTC7A, TTC9B, TTLL9, TUB, TUBA4A, TUBB3, TUBB3P1, TUBB4AP1, TUBB4B, TUBB4BP7, TUBB6,
TUBBP10, TUBBP9, TUSC1, TWF1P1, TWIST2, TWSG1, TXN, TXNDC11, TXNDC12, TXNP1, TXNP4, TXNRD3, TYMP, UBA1, UBA52P3, UBA7, UBE2A, UBE2C, UBE2D3P3, UBE2Q2P6, UBE2S, UBE2SP1, UBE2SP2, UBTD1, UBTFL11,
UCN2, UCP3, UGT1A10, UGT1A4, UGT1A6, UGT1A7, UGT1A8, ULBP2, ULK2, UNC119B, UNC45A, UNC93B1, UNC93B5, UNC93B6, UPK2, UPK3A, UPK3BL1, UPK3BP1, UQCC5, UQCRFS1P1, UQCRFS1P2, UQCRHP1, UQCRHP4, URAHP, USB1,
USP17L17, USP32P2, USP32P3, USP43, USP50, UST, UTP4, UTS2, VAC14, VAMP1, VASN, VASP, VAV2, VAX2, VDAC1P1, VDAC1P10, VDAC1P2, VDAC2P4, VIT, VMO1, VN1R110P, VN1R20P, VN1R21P, VN1R82P, VN1R96P,
VN2R17P, VPS26BP1, VPS4A, VPS9D1, VSIR, VSTM2L, VSTM5, VTI1BP4, VTN, WBP2NL, WDR70, WDR86, WFDC2, WHRN, WIZP1, WNK3, WNT10A, WNT11, WNT2, WNT5A, WNT6, WNT9A, WWC2, WWP2, XAGE5,
XCL1, XKR6, XKRX, XRCC6, XRCC6P2, XRCC6P3, XRCC6P4, XRCC6P5, YBX1P10, YBX1P2, YBX1P4, YBX2, YTHDF2P1, YWHAB, ZACN, ZAR1, ZBTB12BP, ZBTB35, ZBTB38, ZCCHC14, ZFP3, ZFP64P1, ZFP90, ZFR2, ZFTRAF1,
ZGLP1, ZMAT1, ZNF10, ZNF112, ZNF214, ZNF287, ZNF341, ZNF354C, ZNF444P1, ZNF469, ZNF502, ZNF540, ZNF541, ZNF599, ZNF630, ZNF707, ZNF837, ZNF890P, ZSCAN5B
